APH1A
Homo sapiens, miEAA, miRTarBase mature

microRNAs (47):
hsa-miR-372-3p, hsa-miR-302e, hsa-miR-4747-5p, hsa-miR-519a-3p, hsa-miR-6758-5p, hsa-miR-7515, hsa-miR-924, hsa-miR-92a-2-5p, hsa-miR-373-3p, hsa-miR-520a-3p, hsa-miR-6851-5p, hsa-miR-4756-5p, hsa-miR-302b-3p, hsa-miR-6799-5p, hsa-miR-654-5p, hsa-miR-541-3p, hsa-miR-491-5p, hsa-miR-2467-3p, hsa-miR-4271, hsa-miR-627-5p, hsa-miR-6769b-5p, hsa-miR-302a-3p, hsa-miR-4725-3p, hsa-miR-3202, hsa-miR-6780b-5p,
hsa-miR-520e-3p, hsa-miR-145-5p, hsa-miR-6769a-5p, hsa-miR-3158-5p, hsa-miR-519b-3p, hsa-miR-4726-3p, hsa-miR-7854-3p, hsa-miR-519c-3p, hsa-miR-302c-3p, hsa-miR-3689d, hsa-miR-1321, hsa-miR-4450, hsa-miR-4739, hsa-miR-302d-3p, hsa-miR-2355-5p, hsa-miR-6783-5p, hsa-miR-520d-3p, hsa-miR-5196-5p, hsa-miR-6857-5p, hsa-miR-3678-3p, hsa-miR-520c-3p, hsa-miR-520b-3p
